purine ribonucleoside binding
Homo sapiens, Harmonizome dataset GO Molecular Function Annotations 2015

Interacting selectively and non-covalently with a purine ribonucleoside, a compound consisting of a purine base linked to ribose. (Gene Ontology, GO_0032550)

Link: http://amigo.geneontology.org/amigo/term/GO:0032550
Set type: molecular function

Genes (1751):
DDX47, RPS6KB1, MOK, GCK, HUNK, STK4, ETNK2, GIMAP2, PIK3CA, CHEK2, RAB43, ABCC11, DDX46, MOCS3, UBE2E1, DDX24, UHMK1, GNA14, MAT2A, ERN1, ACSS3, RUNX3, TTK, DGKG, TUT1,
SEPTIN4, CHD1, MAST3, DGKQ, CSNK1G3, TOR1A, MYH3, RNF112, PEBP1, MOS, EIF5, INO80, PRKCB, UBE2T, INSRR, NTRK3, HSP90AA1, ATL1, CSNK1G2, CCT8L2, ROCK1, MAP3K11, P2RX4, KCNJ10, SUPV3L1,
DNAH7, TNIK, CLK2, EHD1, PDGFRB, PRPS2, NMNAT3, NRK, DDX27, DIRAS3, ARF1, MAPK10, PFKP, DDX54, PI4KA, DDX39B, ATP2B1, GET3, RFC4, UBE2H, MVD, PNPLA8, MAP2K7, EPHA2, MLH3,
ULK4, EFTUD2, TPK1, VWA8, PDK4, DYRK4, SMG1, DDX52, RRAGD, ATP5F1B, NOL9, AGAP3, CHST15, GIMAP7, PPIP5K2, HSPA4L, MCM8, ABCA8, GSK3B, CTPS1, ACOT12, MOV10L1, ERCC6L, LRGUK, CHKB,
DDX53, ORC5, SMC4, RIGI, SCN8A, LYN, RBKS, RAB33A, ABCC4, SPEG, NLRP5, RPS6KL1, ATP11B, ABCA13, AK8, CHKA, KIF5C, KIF16B, MYO5C, PANK3, ZRANB3, GIMAP6, FLT1, LMTK2, EPB42,
DNAJC27, TRIM23, RHOT1, TK1, RAB3C, RAB3A, TBCK, MAPK8, CLP1, SBK2, PTK7, RENBP, SARS2, SMARCA5, RAB10, TIE1, RASEF, RAB2B, KIF20A, ACTG1, RHOF, IKBKE, RAB4A, ARL1, ADCK2,
MTG2, MTOR, ACLY, RAB35, RABL2A, RHOC, GUCY2C, SEPTIN1, FIGNL1, CDC42, RAD54L, CCT3, PMVK, TAP1, PRKD1, ATP2A3, AKT2, PFKM, EIF2AK4, ANKK1, SBK3, GNA11, ITK, RAB38, EIF4A3,
GTPBP8, CHD8, TPX2, NUDT2, PAK4, OAS3, GNAT2, EIF2AK3, CKMT2, NME1, XRCC2, RAD51D, ACTR2, ROS1, DAPK1, MAPKAPK2, HELLS, BCKDK, XRCC6, MAP3K15, HELZ2, RHOB, DHX58, YARS2, SRC,
CENPE, KIF23, KSR1, MAP2K4, MCM7, CDC7, ATP6V1B2, DDX1, CHD6, GNAQ, GNAS, RFC5, NAIP, DNM1, EFL1, MKKS, HARS2, PLK2, THG1L, GRK3, RHOG, CAMKV, CHD7, CDK9, EPHB6,
HSPD1, JAK3, RAB42, PKM, PIP5K1C, ARL8A, DDX20, PIK3C2B, ATP7A, TUBB1, KIF2C, MLH1, CLCN5, DDX59, GBP2, KATNAL2, SRPK1, CHD1L, TOR4A, HSPA14, DHX37, NTRK1, FLT3, NLRP12, MKNK2,
NAV2, SMARCA2, ADCY1, RRAGA, HSP90B1, RAB34, IP6K2, ATP2B3, RAB1B, IGHMBP2, RAB3D, HIPK2, MYO9B, HSPA6, SCYL2, UBA2, SHPK, ERCC6L2, AK6, KIF21A, PEX6, CSNK2A2, KIF11, GNL3L, CSK,
ATP7B, PAN3, ERAL1, NEK7, KIF1B, PYGL, IPPK, PIP5KL1, FBH1, SYN2, DNM3, FIGN, TAF1, GSK3A, FICD, STRADB, THRAP3, KATNAL1, SPAST, PANK4, KTI12, DMPK, PHKG1, TAOK1, PRKDC,
PIP4K2C, GTF2F2, RAP2B, GNA13, DHX36, PLK5, ITM2C, ACTR1B, UBE2Q2, STK32C, DYNC1H1, PLK3, SIK2, NLRP3, DGKH, ITPK1, ATP9B, DHX8, RUNX1, SMARCA1, STK26, APRT, SEPTIN7, DDX39A, ADCY7,
ITPKB, DGKB, RAB14, RAB4B, AFG1L, SMC1B, RAB27A, ETNK1, SAR1B, LTK, PGK1, PAK6, ACSL1, MYO1E, LIG1, NUAK2, CKB, UBE2G2, TESK1, MUSK, RAB2A, ILK, ATP2A1, RECQL, ACTG2,
CARS2, MYLK4, TUBB2B, DRG1, CARNS1, MAPK4, DDX5, ACTR3B, DGKK, PFKFB1, FIGNL2, PTK2B, ADCY4, MSH6, RIT2, SAR1A, EIF5B, DDX23, EEF1A2, EIF2AK2, GBP5, CLK1, RPS6KA2, NME4, GPN2,
TUBB4B, PANK1, CTPS2, RAB5C, SLC27A5, GTPBP3, GUCY2D, TRIP13, TLK2, GCLC, UBE2J2, RRAGB, DHX30, DHX9, ACVR2B, RFC2, GAK, DDX41, HSPH1, KIF7, KIF3A, G3BP1, ERN2, MYO10, ACSF3,
PDK1, MYO19, EIF2AK1, PIM3, ABCC8, AARS1, SEPHS2, UBE2B, KIF5B, TUFM, ASNS, NEK9, RERG, DDX21, PKDCC, ATP5F1D, IARS2, GSPT1, ABCA12, SMC3, MAST4, RAB37, EPHB3, GRK2, ACSS2,
CAMKK2, SLFN12, KSR2, IPMK, EHD4, ACSM3, MAPK1, DHX29, FPGS, MAP3K7, DHX38, LRRK1, RIT1, KIF18B, RRAS2, TTL, DCLK2, NWD1, ITPKC, MYH4, BUB1, P2RY1, RAB20, ABCA6, LATS2,
RAB30, ENTPD3, GBP7, FARS2, GARS1, TAOK2, N4BP2, AGK, SCG5, SEPHS1, ABCC2, ACACB, MCMDC2, ACTR3C, MINK1, SRMS, ADK, GSPT2, GBP1, IFIH1, STK24, GUK1, GAL3ST3, STK38, ACVR1,
RAB39B, HIPK1, SLFN11, ABCG4, TEK, STK16, MAP3K20, RAB6A, SCYL1, DNAH2, RASL11B, RARS1, ATAD2B, ATP8B2, ARF4, DDX42, TTBK2, EPHA4, KALRN, NVL, NEK11, ADSS1, DTYMK, CLCN7, DDX19B,
AASDH, MAPK9, OAS2, RAB7B, EARS2, DNA2, KCNJ1, DDX25, AKT3, STK32B, DYRK3, ERCC3, LCK, BBS10, TRMU, ME1, ORC4, AK2, UBE2R2, JAK1, MASTL, SPG7, MYH11, MARK1, LANCL2,
UBA3, IRAK4, WEE2, TCP1, FES, MYO3B, KIF25, RAB6B, MYH14, IGF1R, NOD1, TK2, NAT10, CDK17, AK1, UBA1, CSNK1A1, RND1, RAC3, KIF19, ATP2C1, UCK1, PGS1, MTPAP, RIPK2,
MAGI3, RAB15, ABCB1, PASK, UBE2W, DICER1, STK38L, PIK3CB, ATP13A2, DCK, RAB5B, ATP13A5, FKBP4, TNK1, WNK4, EIF2B1, DNAH12, RRAD, SBK1, PC, SLC22A5, WRN, ZAP70, GPHN, NLRP8,
TGFBR2, STK31, TRPM7, SNRNP200, LATS1, UBE2L3, NAXD, ASCC3, ADCY10, TUBA3E, SGK2, MDN1, MET, GFM2, DDX60, MYLK2, CKM, P2RX2, LRRK2, MAP3K21, PCCA, BCS1L, MAP3K10, VRK3, ACTR1A,
GNAT1, MYO6, WNK1, INSR, ATP1A1, DQX1, RND2, BLM, PFKFB4, MYO3A, MSH2, WARS2, ERCC6, AARS2, EPRS1, KIT, TARS1, DCLK1, CHD5, SYN3, CSF1R, TRIB1, ERBB4, ACSM4, HHAT,
CDK5, SEPTIN5, NLRX1, MAP3K1, ATRX, RHOBTB2, ABCA7, RAB26, FCSK, BTK, MYH2, DHX35, ARL5B, POLQ, MVK, MYO16, TRIO, ACTBL2, CLCN3, NEK3, CACNA1B, PI4K2B, IP6K1, ADCY6, HSPA2,
PBK, DNM2, KIF17, ATP12A, RNASEL, MAP3K6, BMP2K, NRBP2, ABCC9, TRPM4, ALDH18A1, GAL3ST4, GSS, DNAH8, CDK12, EP400, CSNK2A3, DGKE, PSMC6, ABCG5, GRK4, ENPP1, ACSM5, P2RX1, RAC2,
FARSB, PKLR, TWF2, IRAK1, NPR2, ROR1, ATAD2, UBE2G1, GTPBP10, MYO1D, NME7, UCK2, PARS2, DDX51, ABCA1, ERBB2, RAD51B, ABCD1, IDH3G, MLKL, RAB28, DARS2, SRL, NMNAT2, HSPA12A,
RABL2B, PRKAG3, GNL3, ACVR1C, ARF6, DALRD3, KIF27, KIFC1, PINK1, ABCG1, STK10, GK5, PIK3CD, MAPK11, RALA, STYK1, KIF22, UBE2K, NUBPL, IRGC, NUDT16, RHOV, MAP4K5, PIP5K1B, OASL,
ATP1A4, CDK20, RIPK1, ARL6, GNL2, GRK7, CASK, P2RX5, PDS5B, CDK4, MFN1, ARAF, DDX28, KRAS, PRKCQ, NLRC4, STK11, NADK, XYLB, SEPTIN3, MOCS1, RHEBL1, CAMK2A, NUGGC, ZNG1F,
DNAH11, CSNK1A1L, ATP5F1A, ABCF2, P2RX6, NEK6, RPS6KA6, KCNJ8, JAK2, CDK7, ABCB9, KIF2B, LIMK1, ARL4D, MAP3K3, DDX60L, PIM1, ATP8B4, MYO15A, TARS2, BUB1B, KIF2A, SPHK1, SMCHD1, MCM9,
NEK5, ARL15, PIP5K1A, TKFC, ATP8A2, ERBB3, DSTYK, SUCLA2, SRPRB, RHOD, WNK3, ACSM1, SEPTIN12, NOLC1, NLRP11, ATP13A3, GNAO1, TSSK6, STK36, MCM4, RAP1A, HSPA12B, NUBP1, DGKI, MYO1G,
TUBB4A, IP6K3, DYRK2, TDRD12, SPHK2, CDC42BPG, TSSK4, PRKCA, HSPA4, KIF26B, ARL9, ACTR8, BCR, KIFC2, ATP2A2, RAB7A, OPLAH, PFKFB2, ALPK3, CHD2, ARF3, CSNK1D, RYK, CDKL2, DDX3Y,
DRC11, CLCN6, OLA1, ATP9A, ABL1, ATAD3C, AURKC, TNK2, MTHFD1, GNA12, SARS1, ATP11C, ACTA2, AACS, MYO5B, CDK10, DDX10, EPHA8, RTCA, UBE2M, ARL10, RND3, RASD2, CLCN4, SRR,
TRAP1, SGK1, TUBB, TUBG1, EGFR, PRKAA2, TP53RK, MAP2K3, CSNK1G1, ABCB10, PAK2, ULK2, DNAH6, SHPRH, RAB32, RAB12, TTBK1, ILF2, IFT27, TTN, TBK1, EIF4A1, RECQL5, PI4KB, ACSBG2,
DDR1, AK5, PRKCG, CERK, UBE2D2, ACSL6, GPN1, SMC6, NLRP4, KIF6, ARFRP1, RAB9A, ABCA2, CHD9, MFN2, FGR, NPR1, MAPK3, NMUR2, RAB1A, RASL10A, URGCP, HELB, PIF1, ATAD5,
ITM2B, NTPCR, ATP1A2, SNRK, MSH5, MYO1A, DDR2, HK2, LMTK3, RAB13, DYNC1LI2, DNAH14, RAB19, EPHA3, BRSK2, OBSCN, EPHB4, NEK10, LMTK1, DMC1, ACTA1, ATAD3B, RAN, SPO11, HK1,
CDK19, NARS1, RHOT2, CARS1, DNAJA4, PFKL, MAP2K6, SRXN1, SEPTIN14, ACSBG1, HELQ, CMPK1, ABCF3, GCH1, RABL6, ABCE1, NIN, UBA7, GATB, NME3, VARS1, TESK2, RAB27B, RAB6C, KIF24,
MYH10, RAB5A, CDK2, GUCY1B1, KIF3C, HSPA8, PHKG2, PIM2, KIF21B, MAP4K3, NME5, AAK1, ATP6V1A, ACVR1B, DCAF1, PRKD2, FARSA, TGM2, SMARCAD1, RAD17, BBS12, PRAG1, RAB40A, PIP4K2B, TWF1,
TAP2, TRIB3, PDPK1, EEFSEC, SUCLG2, RAF1, RAB33B, PRKG1, SRP54, MST1R, AK7, MSH3, NLRP9, ATP1A3, RHEB, PDK3, GIMAP1, ENTPD2, CLK4, PDIK1L, TUBA1B, PRPS1L1, RAD51, RNGTT, CDKL4,
BRAF, EIF2B2, GLUD2, TOR3A, NLRP10, CCT6B, MMAA, BMPR2, RAB39A, FLAD1, HSPA5, DNAH1, PRKACG, TRANK1, ACVR2A, GNL1, PI4K2A, RHOH, PPIP5K1, PCCB, SWAP70, UCKL1, PRKCE, RABL3, BMS1,
TP53, DHX16, ATP2B4, CAMK2D, NLRP2, GTPBP1, GIMAP4, UBE2F, GNAI2, PRKG2, DAPK2, CDK1, GRK5, AK3, CLPX, DDX4, KIF4A, NUBP2, ARHGEF5, RAB23, TAOK3, HSP90AB1, RFK, SKIC2, HFM1,
ACSM6, MAP4K2, ARL11, LIG4, TGFBR1, MAP3K8, DDX31, ADSS2, MYH7B, UBE2O, XRCC3, RET, ABCB6, NKIRAS2, CAMK1G, RRAS, EHD3, MX1, PFKFB3, KIFC3, NRAS, RHOBTB3, P2RY4, SLC22A4, MKI67,
CPLANE2, KIF4B, ADCY9, NAGK, RRM1, HBS1L, VARS2, ACSS1, CDK3, MCM6, RAB40C, TRPM6, RAB8A, EEF2, ARL4C, PEAK1, SEPTIN8, BMPR1A, ARL13A, IRAK3, ARL16, DCLK3, EPHB1, RHOBTB1, HSPE1-MOB4,
HSPA9, DGUOK, PALM3, GTPBP6, MYO18B, ULK3, SMARCAL1, TYK2, HLCS, LONP1, ADCY2, KCNT2, EPHB2, TUBA1C, MARK4, GIMAP8, DDX19A, PAPSS1, FLT4, TYRO3, CDC6, HNRNPU, TOR1B, KIF13B, RP2,
SEPTIN10, ABCC3, ABCC10, DCAKD, FASTK, CDKL3, CAMK2G, CFTR, UBE2Q1, PRKX, ATP2C2, CAMKK1, ACSL5, GNAL, DHX32, IRGQ, EPHA6, UBE2Z, FYN, EEF1A1, DDX17, PRKCI, TUBAL3, MATK, ATP8B3,
DIRAS2, BMPR1B, ABCC1, ZNG1E, KIF18A, PDGFRA, ABCF1, AFG3L2, ABCA4, KIAA0232, RAB11A, DDX56, ZNG1B, FAM20B, CCT2, GNE, SMC5, SRPK3, MAK, DYRK1A, PAICS, BLK, TUBB6, HS3ST5, SRPK2,
KIF26A, PAK5, ATL3, STK33, ARF5, CAMK1, MAP2K5, H1-7, IARS1, GBP4, SRCAP, ENTPD1, MYH1, MYO18A, RIPK3, NLRP1, NMRK2, ABCG2, PAPSS2, TSSK3, ARL8B, RAB41, PMS2, ABCC6, TOR2A,
RERGL, STK35, TXK, SLFN12L, ATP8A1, TEP1, PSMC4, FPGT, FRK, GUCY1A2, RAD54L2, VRK2, EIF2S3, BTAF1, NIF3L1, AXL, CDKL1, NME6, DNAH9, CDK18, NEK2, ERAS, DHX40, REM1, MAPK7,
GK2, MYH15, NKIRAS1, GIMAP5, SUCLG1, RAB40AL, STK32A, HYOU1, SETX, SLK, UBA6, HIPK4, ABCA5, MARS2, PFAS, UBE2D1, UBE2QL1, PIK3C2A, STK25, AFG2B, TOP2B, GNAT3, SIK3, QARS, MMAB,
RTEL1, WARS1, ACTB, CDC42BPB, NTRK2, MAPK14, MAGI1, MAP4K4, UBE2C, SLFN14, NLRC3, RPS6KC1, CILK1, LSG1, ABCG8, PNCK, ARL2, PRP4K, MERTK, RAB31, MYO7B, ARL4A, IKBKB, NOD2, DARS1,
NLRP14, UBE2E2, ABCD2, PKN2, PNKP, ARFIP2, MTHFD1L, CCT4, DHX15, UBE2A, MELK, EHD2, TUBE1, RASL10B, ATP13A1, RPS6KA1, RECQL4, VCP, NME8, ATAD1, KIF13A, YARS1, PSMC3, PRKAG2, MKNK1,
GLUD1, OAS1, PTK6, ATP6AP1, NADK2, UBE2D3, RALB, NARS2, RAB25, CCT8, GFM1, CHST12, MAT1A, MAP3K2, ACACA, LARS2, ABCB4, GPN3, MAP3K12, TUBB3, NRBP1, YTHDC2, TRNT1, TENT2, EPHA1,
KIF14, PAK1, RAB22A, ABL2, GNAI3, CHUK, SPAG1, CCT7, CDK11A, RAB17, DDX49, RUNX2, ABCD4, DDX18, DDX6, WEE1, FDXACB1, AK9, PRKCD, MYLK3, VPS4A, RAC1, DYRK1B, CGAS, ATP8B1,
IRGM, UBE2U, HARS1, PKN3, CDK15, DHX33, ROCK2, NUAK1, MAP4K1, NPTN, CIT, PIKFYVE, KDR, RPS6KA3, GTPBP4, STARD9, CDC34, RAB8B, NLRC5, IDE, TIMM44, PIK3R4, MARK2, AFG2A, TSSK1B,
PDXK, CDK13, MARS1, RAP2A, MOV10, MAP3K13, MYH9, CHEK1, CHTF18, STK17B, TEX14, UBE2D4, IRAK2, CHD3, RIOK1, SMC2, CDC42BPA, SMARCA4, RHOQ, NDUFA13, LIG3, ZNG1C, SLFN13, MAPK6, RAP1B,
PRKCZ, MAST1, ARHGAP35, PAPOLG, RTCB, RAB3B, TUBA4A, UBE2N, RTKN, PCK1, TEC, MAST2, GNA15, MAP2K1, BMX, ABCB11, MYH6, AGAP2, GMPS, COASY, AURKB, MYH8, REM2, TRIT1, FBP1,
PRKACB, PSMC2, ACSL4, GALK2, TUBB2A, UPF1, SLFN5, CAMK1D, ARL3, TUBB8, WHR1, SYN1, RIOK2, NME9, AGAP1, CCT6A, RAP2C, ENTPD8, TOP2A, ACSL3, CHD4, ATL2, ADCY5, ANXA6, DHX57,
MYO1C, HSPE1, EIF4A2, QRSL1, NDUFA10, DDX3X, CDK8, KATNA1, ARHGAP5, WNK2, NOA1, PAK3, PIK3C3, ATP13A4, UBE2E3, ACTC1, ABCB5, PIK3C2G, TSSK2, PKMYT1, RANBP17, FGFR1, MAPKAPK5, DDX43, GUF1,
CMPK2, NADSYN1, SEPTIN2, DDX11, GTPBP2, RUVBL2, KIF3B, ARL5C, DNAH10, MARK3, SRPRA, COQ8A, NMRK1, CDK6, TRPV1, ASS1, AURKA, SCYL3, DRG2, ATP10B, ULK1, PSKH2, ATM, MCCC2, TLK1,
STRADA, MAPK13, AMHR2, CYB5R3, KCNJ11, DGKA, OXSR1, BRIP1, PMS1, GEM, MAP2K2, MSH4, HSPA13, LIMK2, POMK, ATP6V1B1, HRAS, DNM1L, CAMK4, P2RX3, KIF1A, SEPTIN6, PRKAG1, RAD50, MAP3K5,
ITPKA, MAP3K4, MYH7, HK3, RASD1, RPS6KA4, HLTF, RHOU, TDRD9, ARL14, PGK2, PAPOLA, CDKL5, RAD51C, RUVBL1, NEK1, MAPK15, BRSK1, MAP3K19, DDX50, ADCY3, MYH13, RIMKLB, FER, AKT1,
GRK6, CPS1, DIRAS1, ATP2B2, MYO1B, DHX34, MTIF2, NSF, PRKD3, MYLK, TUBG2, ZNG1A, GART, PAPOLB, RAB21, ABCA9, TUBD1, HASPIN, STK17A, ORC1, P2RX7, SYK, FGFR4, LONP2, RAB40B,
RAB36, GBP6, NLRP7, GLYCTK, EPHA5, FGFR3, CSNK2A1, PKN1, RPS6KB2, ABCC5, ABCC12, ARL5A, ATP4A, GK, DYNC2H1, PSMC5, LARS1, KIF5A, ABCB8, CCT5, RIMKLA, MAPK12, ROR2, PTK2, CLK3,
KIF15, TMEM250, MIEF1, ABCA3, ALK, GUCY2F, PSTK, RAB29, MYO1F, MYO5A, KHK, RAB11B, GRK1, PLK4, MAPKAPK3, HKDC1, WRNIP1, PSMC1, BAZ1B, CLPB, EPHA7, STK40, ATP11A, PRKACA, ACSF2,
SEPTIN11, RIOK3, DNAJA1, ATP10D, ATAD3A, RHOJ, ATR, FGFR2, IFT22, RARS2, ABCD3, PXK, TWNK, MAP3K9, DGKD, PTPA, KARS1, NLRP6, MTG1, CAD, UBA5, RASL11A, MCM2, KIF12, NEK4,
VPS4B, DNAJA2, SEPTIN9, DGKZ, RAB18, GIMD1, NIM1K, RRAGC, SLC27A2, ACSM2B, GLUL, NMNAT1, TTF2, UBE2I, MYO7A, GMPPB, PDK2, GBP3, NEK8, CUL9, PSKH1, RAB9B, ABCA10, IDNK, KIF20B,
CDK16, EPHA10, GUCY1A1, TRPV4, HSPA1L, ALPK2, MCM3, PCK2, GNAZ, CDK11B, RPS6KA5, APAF1, DAPK3, RHOA, NLRP13, GNAI1, SMC1A, ACTR3, MTREX, GALK1, DYNC1LI1, ALPK1, RAB24, KIF9, MCM5,
XRCC5, ADCK1, ADCY8, PRKAA1, RFC1, YME1L1, PRKCH, ACSM2A, STKLD1, SLFNL1, ACVRL1, NLK, STK3, OPA1, STK39, ARL13B, RASL12, CAMK2B, CIITA, RAD54B, ATP10A, DNAH3, GATC, HCK, ABCB7,
PEX1, PIK3CG, PRPS1, DDX55, MAP3K14, ERCC2, UBE2J1, VRK1, KIF1C, DNAH5, DNAJA3, PANK2, TARS3, MX2, TUBA1A, PIP4K2A, HIPK3, PLK1, MYO9A, UBE2S, MCCC1, DPH6, FANCM, CDK14, MRAS,
YES1
